Gene set: Hand polydactyly
Species: Homo sapiens
Database: Enrichr library DisGeNET
Set type: genes associated with a disease
Resource: https://www.disgenet.org

Genes (15):
EVC2 PNPLA6 EVC ZIC3 PORCN PTEN PIK3CA LMBR1 DYNC2LI1 FANCB GLI1 BLM TCTN3 SHH EFNB1
